Disease: Secretory breast carcinoma
Species: Homo sapiens
Database: DisGeNET, all sources
UMLS: C0334371
Class: Neoplastic Process

Score 0.1 to 0.3 (2):
- ETV6 (ETS variant transcription factor 6)
- NTRK3 (neurotrophic receptor tyrosine kinase 3)

Score below 0.1, mostly text-mined (17):
- CD6 (CD6 molecule)
- NTRK1 (neurotrophic receptor tyrosine kinase 1)
- S100A1 (S100 calcium binding protein A1)
- S100B (S100 calcium binding protein B)
- TPM3 (tropomyosin 3)
- PLIN2 (perilipin 2)
- CCND1 (cyclin D1)
- ERBB2 (erb-b2 receptor tyrosine kinase 2)
- ESR1 (estrogen receptor 1)
- FGFR1 (fibroblast growth factor receptor 1)
- PLAG1 (PLAG1 zinc finger)
- RET (ret proto-oncogene)
- STAT5A (signal transducer and activator of transcription 5A)
- HMGA2 (high mobility group AT-hook 2)
- EML4 (EMAP like 4)
- MAML3 (mastermind like transcriptional coactivator 3)
- BHLHA15 (basic helix-loop-helix family member a15)
